Factor: Q94178
Species: Caenorhabditis elegans
Database: GTRD 18.06
Method: at least one ChIP-seq meta-cluster of the factor in the promoter, -1000 to +100 bp from the transcription start site

Bound genes (124):
- snx-13 (PX domain-containing protein;PXA domain-containing protein;Sorting nexin-13)
- F57F5.t1 (tRNA-Ile)
- sre-23 (Serpentine Receptor, class E (Epsilon))
- ears-2 (Nondiscriminating glutamyl-tRNA synthetase EARS2, mitochondrial)
- F36H1.17 (ncRNA)
- cyc-2.1 (Cytochrome c 2.1)
- tag-340 (START domain-containing protein)
- T28D6.13 (ncRNA)
- T21B4.18 (ncRNA)
- T21B4.t1 (tRNA-Ile)
- C04A11.t1 (tRNA-Leu)
- supr-1 (SUPpressor of Rpm-1)
- Y32B12B.4 (Lin-15A/B-like domain-containing protein)
- rps-12 (Small ribosomal subunit protein eS12)
- F26E4.16 (ncRNA)
- F56F3.10 (ncRNA)
- atx-2 (Ataxin-2 homolog;Sm domain-containing protein)
- T02E1.9 (ncRNA)
- npp-6 (NUP160 middle TPR domain-containing protein)
- gcy-33 (Soluble guanylate cyclase gcy-33;guanylate cyclase)
- rpl-35 (Large ribosomal subunit protein uL29)
- ufd-3 (PUL domain-containing protein;Ubiquitin fusion degradation protein 3 homolog)
- F56F3.11 (ncRNA)
- zipt-9 (Zinc transporter ZIP9)
- rpr-1 (ncRNA)
- T28D6.10 (ncRNA)
- C05D2.17 (ncRNA)
- iff-2 (Eukaryotic translation initiation factor 5A-2)
- rps-3A (Small ribosomal subunit protein eS1)
- rpl-15 (Large ribosomal subunit protein eL15)
- wip-1 (WH2 domain-containing protein)
- hsr-9 (Protein hsr-9)
- mex-1 (C3H1-type domain-containing protein)
- F54C9.14 (PID domain-containing protein)
- T21B4.19 (ncRNA)
- nhl-2 (B box-type domain-containing protein)
- mcm-10 (Protein MCM10 homolog)
- K11H12.8 (Growth hormone-inducible transmembrane protein;Ilv operon leader peptide;uncharacterized protein)
- K11H12.13 (ncRNA)
- Y41D4B.4 (TPR-like protein)
- B0393.10 (ncRNA)
- mlcd-1 (Malonyl-CoA decarboxylase, mitochondrial)
- Y92H12BR.3 (uncharacterized protein)
- cox-5B (COX5B-domain-containing protein)
- K01G5.10 (Haloacid dehalogenase-like hydrolase domain-containing protein 3)
- W03H9.2 (RRM domain-containing protein)
- Y92H12BR.2 (Chromatin target of PRMT1 protein C-terminal domain-containing protein)
- set-21 (SET domain-containing protein)
- K12H4.5 (uncharacterized protein)
- rae-1 (mRNA export factor rae-1)
- ska-3 (Spindle and Kinetochore-Associated protein homolog)
- F59C6.15 (ncRNA)
- his-3 (Histone H2A)
- B0334.12 (ncRNA)
- F26E4.14 (ncRNA)
- uncp-18 (Syntaxin-binding protein 1)
- npp-8 (Nucleoporin Nup133/Nup155-like C-terminal domain-containing protein;Nucleoporin Nup133/Nup155-like N-terminal domain-containing protein;Nucleoporin_N domain-containing protein)
- ZK994.t2 (tRNA-Lys)
- tasp-1 (TASPase homolog)
- ZK994.7 (ncRNA)
- cyn-10 (Peptidyl-prolyl cis-trans isomerase 10)
- rps-19 (Small ribosomal subunit protein eS19)
- serp-1.1 (Stress-associated endoplasmic reticulum protein 2)
- snr-1 (Small nuclear ribonucleoprotein Sm D3)
- eif-3.B (Eukaryotic translation initiation factor 3 subunit B)
- K10D2.5 (uncharacterized protein)
- twk-5 (Potassium channel domain-containing protein)
- prp-19 (Pre-mRNA-processing factor 19)
- emb-1 (Anaphase-promoting complex subunit emb-1)
- lig-4 (DNA ligase IV)
- ZK265.10 (ncRNA)
- idhg-1 (Isocitrate dehydrogenase)
- C06A1.9 (ncRNA)
- exos-8 (Ribosomal RNA-processing protein 43)
- sas-4 (Spindle assembly abnormal protein 4)
- his-4 (Histone H2B 2)
- W03C9.9 (ncRNA)
- rab-7 (Ras-related protein Rab-7a)
- lin-54 (CRC domain-containing protein;Protein lin-54)
- T03F7.14 (ncRNA)
- F54E7.10 (ncRNA)
- C05D2.16 (ncRNA)
- Y62F5A.12 (Reverse transcriptase domain-containing protein)
- W03C9.5 (PTK2)
- C07H6.2 (E3 ubiquitin-protein ligase PPP1R11)
- rpl-18A (Large ribosomal subunit protein eL20)
- rps-28 (Small ribosomal subunit protein eS28)
- atad-3 (ATPase family AAA domain-containing protein 3)
- fbxl-2 (F-box domain-containing protein)
- B0511.17 (DUF4283 domain-containing protein)
- fbxb-58 (F-box associated domain-containing protein)
- F54E7.11 (ncRNA)
- eel-1 (HECT-type E3 ubiquitin transferase)
- Y24D9A.9 (ncRNA)
- K11H12.12 (ncRNA)
- mog-4 (putative pre-mRNA-splicing factor ATP-dependent RNA helicase mog-4)
- F59C6.19 (ncRNA)
- cdc-48.1 (Transitional endoplasmic reticulum ATPase homolog 1)
- M01F1.9 (Arrestin_N domain-containing protein)
- cpr-9 (Peptidase C1A papain C-terminal domain-containing protein)
- F59C6.18 (FMRF-Like Peptide)
- nspc-17 (Nematode Specific Peptide family, group C)
- rpl-12 (Large ribosomal subunit protein uL11)
- F57F5.7 (ncRNA)
- rpl-3 (Large ribosomal subunit protein uL3)
- Y24D9A.10 (ncRNA)
- K08F11.7 (ncRNA)
- F10E9.11 (rRNA-processing protein FYV7)
- F54C9.12 (ncRNA)
- spd-5 (Spindle-defective protein 5)
- rpl-7A (Large ribosomal subunit protein eL8)
- larp-1 (La-related protein 1)
- akap-17A (RRM domain-containing protein)
- F26F4.14 (ncRNA)
- Y17G9B.5 (Evolutionarily conserved signaling intermediate in Toll pathway, mitochondrial)
- mir-51 (ncRNA)
- ecps-1 (Proteasome component Ecm29 N-terminal domain-containing protein)
- ifet-1 (Translational repressor ifet-1)
- dnj-28 (J domain-containing protein)
- T03F7.8 (ncRNA)
- eif-3.E (Eukaryotic translation initiation factor 3 subunit E)
- T28D6.15 (ncRNA)
- nrde-2 (Nuclear exosome regulator NRDE2)
- teg-1 (GYF domain-containing protein)
